Organism: Homo sapiens
Source: Enrichr library WikiPathways 2016
Set type: genes taking part in a curated pathway
Resource: http://www.wikipathways.org/index.php/Download_Pathways

Genes (9):
RPA1 LIG1 PCNA POLD1 MLH1 MSH2 RFC1 EXO1 MSH6

Set: Mismatch repair Homo sapiens WP531
